# dolichyl diphosphate biosynthetic process

Organism: Canis lupus familiaris
Source: Gene Ontology annotations
Aspect: biological process
Evidence codes: IEA electronic annotation

The chemical reactions and pathways resulting in the formation of dolichyl diphosphate, a diphosphorylated dolichol derivative.

Genes annotated directly (1):
- NUS1 (NUS1 dehydrodolichyl diphosphate synthase subunit): involved in, IEA

Identifier: GO:0006489
Synonyms: dolichyl diphosphate anabolism; dolichyl diphosphate biosynthesis; dolichyl diphosphate formation; dolichyl diphosphate synthesis
Parent terms: is a phospholipid biosynthetic process; part of dolichol-linked oligosaccharide biosynthetic process
